# Cytomegalic inclusion disease

Organism: Homo sapiens
Source: Enrichr library Rare Diseases AutoRIF Gene Lists
Set type: genes associated with a disease
Resource: https://amp.pharm.mssm.edu/geneshot/

Genes (100):
ABO ABR ACR AHR APC APCS BAD BCR BID C2 C3 CAD CASP1 CASP3 CASP8 CCL2 CCL4 CCL5 CCR5 CCR7 CD14 CD19 CD244 CD27 CD28
CD34 CD38 CD4 CD40 CD52 CD69 CD80 CD86 CIC CRP CX3CR1 CXCL10 CXCR3 DAXX EFS EGFR FAS FOS FOXP3 GAN GPI HLA-A HLA-B HLA-C HLA-DRB1
HLA-E HLA-G HP ICAM1 IDE IFI16 IFNG IL10 IL15 IL17C IL18 IL2 IL6 IRF3 KIT KLRC2 KLRD1 KLRG1 KLRK1 LILRB1 MAL MARCO MIP MSC MTOR
NCAM1 NRM PDC PDCD1 PML POLE POR PTGS2 REN RHO RPE SCT SP100 STAT1 STAT2 STAT3 TG TGFB1 TLR2 TLR3 TLR4 TLR7 TLR9 TNF VIP
